Organism: Homo sapiens
Source: ChEA3 tissue library, circulatory
Content: genes co-expressed with the factor in samples of this tissue

Co-expressed genes (300):
RP11-347C12.9, KNCN, MTCO1P9, IGLV10-54, MTND4P1, RP11-345F18.1, RP11-235D19.2, EIF5P2, UBL5P1, GAPDHP53, GOLGA6L16P, RP11-347H15.6, ENPP7P13, RP11-386B1.1, AC008984.5, OR7E156P, TRMT112P4, IGHV3-20, OR56A7P, TAAR4P, AC009965.1, IGHV4-55, MTCO1P43, RP3-406C18.1, OR5D3,
RP3-425C14.7, AP006288.1, GU182351.6, SLC22A6, TRAV28, RP11-646J21.7, RP11-795A2.3, WASF5P, CTD-3093B17.2, RP11-813B8.1, RP11-797H7.6, KRTAP10-13P, CTD-2007N20.1, FAM197Y1P, IGLV3-24, MRPL57P1, PHKG1P4, ELOCP11, ELOCP16, SNRPGP11, OR51A1P, RP11-160K17.1, RP11-407N17.2, CNGA2, TRDV2,
TSPY2, ANKRD66, OR2M3, IGHV3-47, CABP2, IGHV4-61, IGHD3-9, FAM166AP9, RP4-808O4.2, CETN1, NEFMP1, IGLV7-46, NKX2-8, CROCC2, FABP5P14, RP11-561N12.8, AC009299.4, REG1CP, RP11-756D7.1, SALL1P1, RP11-483E23.2, IGLV4-60, HNRNPDP2, MUC4, TRBV2,
AC006022.4, HMGB3P2, CTD-3020H12.3, PRR20FP, RP11-1292F20.1, RP11-165D20.1, RP11-19P22.3, RP11-296L20.1, RP11-441G8.1, RP11-529I21.2, TSPY14P, TSPY25P, RP11-316E14.2, RP11-707M1.9, AC011155.1, MTND4P14, RFPL4AP3, OR11L1, RP11-252C24.2, OR2A15P, RP11-698E18.1, IGFN1, NDUFA5P10, GU182351.10, RP11-536P16.3,
PHB1P17, AC092580.2, IGHV3-7, ADAM6, RP11-812E19.9, SLC5A4P1, SERPINA13P, KRTAP10-9, RP11-12D5.4, IGLV1-40, MTND4P5, RP4-569D19.5, TPRX2, BX072566.1, RP5-892G5.2, AC000111.5, OR4H6P, TPH1, RP11-358N4.3, RP4-725K1.1, Z95114.7, IGHV3-11, KIR2DS2, MTATP6P20, PDE11A,
PDHA1P1, OR52S1P, CTD-2165H16.3, HEPACAM, ZAN, OR6N1, IGLJ3, GOLGA2P6, OR3B1P, SPG7, DOCK7, FAM184B, WASF1P1, IGKV1-6, NDUFS5P1, FAABTP, IGLV3-19, CTD-2324A24.2, OR8U3, MUC3A, OR6R1P, RP11-128B16.5, CACNA1D, RPSAP48, RP11-44M6.3,
OR9Q2, PTH2, MTCO2P8, OR10K2, IGLV2-14, IGKV1-16, HHLA1, DPPA4, RRP15, OR52P2P, OR2L9P, MTCYBP13, ADAM3B, HNRNPH3P1, IGLV1-47, MSX1, CH17-224D4.2, HCFC2P1, DPPA3, MGAT4EP, LINC02694, PARD6B, SLC22A8, CRHR2, OTX2,
RNF168, RP11-74D7.1, CTD-2613O8.1, ACTR3BP2, OR3A4P, IGHV3-33, IGKV2-24, PRR30, GK2, TRBV18, NPAP1P6, DDX3P2, HIGD1C, NDUFV3, MUC5AC, DNASE1, STUM, RP11-295P22.4, AE000660.4, C1QTNF9, RP3-340H11.2, MTCO3P40, PPARA, SERBP1P2, MTCO1P20,
IGKV1D-37, IFNK, RP11-96J19.4, CTD-2083E4.5, MTND2P14, ZC3H8, SRSF6, HSPA4, TXNP7, FAM169BP, IGHV3-13, IGHV3-62, CDY18P, AC069513.1, MTCO2P21, MZB1, RP11-365D9.1, IGLC1, PCNPP2, IGLV2-8, NPAP1P4, SPATA31E3P, DNAJB8, LCN8, IGHA1,
OPRPN, DLGAP3, LELP1, OR10K1, ZNF397, PLCE1, AC026150.6, CACNA1F, LRAT, RP11-342M3.2, AC079807.3, RP11-38O23.3, MTND5P16, IGLCOR22-2, RP11-72I2.1, CEBPZOS, ACTL9, SHANK1, RP4-682E18.1, MTND5P31, RP11-163O19.16, ONECUT1, IGHE, OR2AI1P, RP13-379L11.3,
GSG1L, SLC25A37, LMOD3, CD47, MTND5P23, RAD54L2, CTD-2014N11.3, ZNF26, ANKRD60, AC063976.2, SLC13A5, ZNF317P1, KRT9, USP8, MUC2, RP11-474L11.5, TLR7, CLIP1, RP11-974F13.5, PRAMEF20, PRR21, CTD-3006G17.2, CBLL2, RPL35AP, AMELY,
NEUROD2, RP11-667K14.8, RNF24, RP11-305A4.5, AC079753.4, MTND3P23, UBE2W, RP11-301M17.2, GMFB, BTBD9, IGKV2-29, GDPGP1, CTC-470E21.1, S1PR2, FABP7P2, CABP1, RPL35AP3, IGHG2, RP11-1396O13.1, AC092013.1, RIPOR2, OR52H1, RP11-116B19.2, RP11-467I20.4, ASCL4

Transcription factor: EVX1 (even-skipped homeobox 1)
